Organism: Homo sapiens
Source: miEAA, miRWalk GO mature

microRNAs (35):
hsa-let-7c-5p hsa-let-7e-5p hsa-miR-1-3p hsa-miR-103a-3p hsa-miR-124-3p hsa-miR-128-3p hsa-miR-130b-5p hsa-miR-132-3p hsa-miR-138-5p hsa-miR-149-5p hsa-miR-181a-5p hsa-miR-181b-5p hsa-miR-181c-5p hsa-miR-183-5p hsa-miR-186-5p hsa-miR-192-5p hsa-miR-193b-3p hsa-miR-199a-5p hsa-miR-20a-5p hsa-miR-215-5p hsa-miR-216a-5p hsa-miR-217-5p hsa-miR-222-3p hsa-miR-24-3p hsa-miR-26b-5p
hsa-miR-29a-3p hsa-miR-324-5p hsa-miR-331-3p hsa-miR-34a-5p hsa-miR-449a hsa-miR-449b-5p hsa-miR-744-5p hsa-miR-9-5p hsa-miR-92a-3p hsa-miR-93-5p

microRNA set: GO0000731 dna synthesis involved in dna repair
